Pachyonychia Congenita
Homo sapiens, Comparative Toxicogenomics Database

Identifier: MESH:D053549

Marker or mechanism genes (4):
- KRT16 (keratin 16): OMIM 167200
- KRT6A (keratin 6A): OMIM 167200, 615726
- KRT6B (keratin 6B): OMIM 167210, 615728
- KRT17 (keratin 17): OMIM 167210
